OTOGL (Homo sapiens): relations recorded in curated interaction databases

OTOGL interacts with CRYAA (BioGRID) [PMID 24453475]; HTT (IntAct) [PMID 32814053].